# ZIC3 (Zic family zinc finger 3)

Organism: Homo sapiens
Source: ChEA3 tissue library, circulatory
Content: genes co-expressed with the factor in samples of this tissue

Co-expressed genes (300):
TNN, FGF19, NOS2, MS4A8, DGKK, DLK1, PTP4A1P4, AC000077.2, PRSS3P5, CA7, MPTX1, RP11-301G19.2, PRPF38AP1, BSX, RP11-20B24.3, RAP1BP3, SLC6A3, CRABP1, RP11-529G21.3, RPL7P1, ELOCP30, RP5-1100H13.3, PIEZO1P1, FOXQ1, HTR3A,
RHOT1P3, DPEP1, CHGA, RPS2P46, HMGN1P19, OR7E39P, KLK13, KRT90P, FGL1, FOXJ1, COLEC10, RP11-290L1.6, MTATP6P18, DUX4L52, CEACAM18, OLFM1, RP11-197P3.1, LY6H, RP11-2G17.1, PLA1A, CPXM1, LY6L, F11, NCBP2L, HNRNPCP10,
RP1-59B16.1, DCDC2C, RP11-93O17.1, KLK7, RNASEH1P1, PGBD4P8, CHRNA3, RP11-451H23.2, PCSK6, RP11-1O7.1, HNRNPA1P11, SNRPEP2, OSTF1P1, SCARA3, CARTPT, EEF1DP5, MTCYBP18, MYCN, RPL35AP22, CLU, PRUNE1P1, ZFAT, KRT18P40, ST6GALNAC2, SYNDIG1L,
RP11-395M19.1, RP13-146A14.1, RPL23AP97, SNRPGP2, TACR3, NUP58P1, GLRXP1, XXBAC-B33L19.10, IHH, SYT6, ABCB1, RP11-320N7.1, C1QTNF6, ZNF322P1, BTBD6P1, ST6GALNAC1, LHCGR, CYCSP45, CTBP2P3, KLK10, COL9A2, DNAJC5G, SLC25A24P1, RP11-24M17.3, DDC,
RTP5, CTD-2033D24.2, KRT18P23, PTCH1, SAPCD2P1, RP11-752G15.4, LRRC55, COL4A2, SNRPEP3, ASRGL1, RP11-292K15.2, FRMD7, CNTRL, LINGO2, SNX5P1, IL31RA, RPS20P5, CTAG1B, BEND4, MYO5BP1, FOXF2, SUMO1P3, RP11-462H3.2, RP11-434H6.2, RP3-323B6.1,
STING1, TMEM174, MMD, RP1-273G13.1, RP11-1006G14.3, PPP1R2P2, CHTF8P1, NPM1P36, CYCSP39, RHBDL3, RP11-805F19.4, TMEM120A, RP11-622O11.5, ATP4B, ANKS1A, FEM1AP1, MESTP4, RP11-510P12.1, RPL7P7, PCTP, CTAG1A, FTMT, SLC30A3, ABHD2, FSTL5,
CTB-147C22.3, RP11-79P5.3, GCGR, RPS3AP41, RP11-552J9.12, FRY, AC019185.2, LL0XNC01-16G2.1, RPSAP53, ATP9A, DIO3, CA4, LYZL1, RP11-432N13.2, RP11-106M3.5, RP11-545J16.1, HMGB1P15, RP1-232L24.4, RP11-345J13.1, ORM1, AC090954.5, PHF8, GPC5, RP11-368M16.10, F2R,
RP1-164L12.1, OR10A3, OR7E33P, HNRNPA1P28, MYLK2, RPL7L1P11, HERC2P2, PAICSP2, RP11-439I14.1, HMGN2P31, FAM91A3P, PON2, PHB1P3, MMRN1, HABP2, CTD-2021A8.2, NCAPGP2, ITGA6, RP11-160H12.3, HMGB3P6, ORM2, RP11-452D2.1, TAFA1, TTTY25P, SLC16A14,
PROKR1, SCAP, RP11-514P8.7, ADGRA3, ODAM, HMGN2P8, PDCL3P3, AC009133.23, PLVAP, RP11-536P16.5, RP11-621H8.1, TGOLN2, RP1-144F13.4, COL4A1, AGAP13P, TUBBP9, MBOAT1, TSPAN12, MAL2, CACHD1, LXN, TNFSF10, HERC2, RP1-232L22__B.1, RP11-752P2.2,
CTNND1, RP4-559A3.7, HNRNPA1P38, TMEM100, SPINK8, APLP2, YLPM1, BCRP4, ABCC1, ALDH7A1, AC114755.7, BMPR2, DUSP15, RP11-451O18.1, CTD-2267D19.4, BHMT, PPIAP3, AC104978.1, HMGB1P30, UNC93B4, CFAP91, LTBP1, VWFP1, DSTNP4, RP11-79L9.2,
SEPHS1P1, ARHGEF17, KLKB1, VTI1BP1, RP11-371A22.1, GCG, ZNF705B, RPSAP14, SLC26A2, ZNF488, PAPLN, APP, CTD-2545G14.7, CTD-3214H19.4, RAI2, RPL7AP25, SIM1, ADIPOR1P1, RP11-28P17.3, OBSCN-AS1, CMTM6, TMA16P2, RPS3AP29, AC079807.1, RP11-686D22.2,
BAZ2A, TMEM235, SRCAP, SLC5A4, GPR20, RPS3AP53, NFE2L3P1, FOXRED2, ABCA4, RP5-837I24.1, FNBP1, TLX3, SLC23A2, CCL15-CCL14, MAL, PIGCP2, C20orf202, PPIAP16, DPEP3, FLT4, RP11-83J16.3, CERS4, GALC, PPP1R14BP3, HERC2P9
